Organism: Caenorhabditis elegans
Source: Alliance of Genome Resources disease annotations
Evidence codes: IEA electronic annotation

Associated genes (1):
- plc-1 (1-phosphatidylinositol 4,5-bisphosphate phosphodiesterase epsilon-1;Phosphoinositide phospholipase C): implicated via orthology, IEA based on PLCE1 (Hsa)

Disease: nephrotic syndrome type 3
A familial nephrotic syndrome characterized by early childhood onset, steroid restance and diffuse mesangial sclerosis in most patients that has material basis in homozygous or compound heterozygous mutation in the PLCE1 gene on chromosome 10q23.
Identifier: DOID:0080382
Synonyms: early-onset nephrotic syndrome type 3; NPHS3; PLCE1-related condition
Parent terms: is a autosomal recessive disease; is a familial nephrotic syndrome
